Organism: Homo sapiens
Source: Enrichr library Rummagene transcription factors
Set type: gene sets mined from supplementary tables of open-access papers
Resource: https://rummagene.com/

Genes (16):
- POU3F2 (POU class 3 homeobox 2)
- ZBTB2 (zinc finger and BTB domain containing 2)
- LIN28B (lin-28 RNA binding posttranscriptional regulator B)
- L3MBTL3 (L3MBTL histone methyl-lysine binding protein 3)
- PRDM1 (PR/SET domain 1)
- TCF21 (transcription factor 21)
- ARID1B (AT-rich interaction domain 1B)
- FOXO3 (forkhead box O3)
- NR2E1 (nuclear receptor subfamily 2 group E member 1)
- MYB (MYB proto-oncogene, transcription factor)
- TULP4 (TUB like protein 4)
- TBXT (T-box transcription factor T)
- ESR1 (estrogen receptor 1)
- HEY2 (hes related family bHLH transcription factor with YRPW motif 2)
- TFB1M (transcription factor B1, mitochondrial)
- HSF2 (heat shock transcription factor 2)

Gene list: PMC10264249-41587 2022 Article 1551.pdf-11-TBX18 TBX18
Study: PMC10264249
